RISC complex assembly
Caenorhabditis elegans, Gene Ontology annotations

The process in which a single-stranded small RNA is incorporated within the RNA-initiated silencing complex (RISC). The assembly includes the maturation of the small RNA, the stabilization of the complex by accessory proteins of the RISC complex, duplex separation and the release of the second strand, forming a base-pairing complement complex that mediates gene silencing by small RNA.

Identifier: GO:0070922
Parent terms: is a protein-RNA complex assembly; part of regulatory ncRNA-mediated gene silencing
Aspect: biological process
Evidence codes: IMP mutant phenotype

Genes annotated directly (2):
- alg-1 (Protein argonaute-1): involved in, IMP PMID:22904066
- alg-2 (Protein argonaute-1): involved in, IMP PMID:22904066
